Gene set: Repair synthesis of patch ~27-30 bases long by DNA polymerase
Species: Homo sapiens
Database: Harmonizome dataset Reactome Pathways
Set type: pathway
Association: protein-pathway associations from curated pathways
Measurement: association by literature curation

Genes (15):
- RFC4 (replication factor C subunit 4)
- POLE (DNA polymerase epsilon, catalytic subunit)
- RPA3 (replication protein A3)
- RPA1 (replication protein A1)
- POLD2 (DNA polymerase delta 2, accessory subunit)
- RPA2 (replication protein A2)
- PCNA (proliferating cell nuclear antigen)
- POLD1 (DNA polymerase delta 1, catalytic subunit)
- RFC5 (replication factor C subunit 5)
- RFC3 (replication factor C subunit 3)
- POLD4 (DNA polymerase delta 4, accessory subunit)
- POLD3 (DNA polymerase delta 3, accessory subunit)
- RFC2 (replication factor C subunit 2)
- RFC1 (replication factor C subunit 1)
- POLE2 (DNA polymerase epsilon 2, accessory subunit)
